Organism: Homo sapiens
Source: ChEA3 tissue library, breast
Content: genes co-expressed with the factor in samples of this tissue

Co-expressed genes (300):
KCTD15, RP11-414H17.2, MTCO1P44, RP11-564C4.4, RP13-60P5.2, AC138517.5, GAPDHP56, CTB-162E12.1, RP11-40B20.1, DEFB129, RP13-238N7.2, RP11-325K19.6, RP11-281B1.2, BCRP6, SRSF9P1, RARRES2P6, COX6CP5, HSPD1P15, UBALD2, RP11-111E14.2, MTND2P19, RPL7AP69, AP000593.6, RPA2P1, VN1R11P,
RP11-666A20.3, RP11-565H13.3, MTND1P27, IGKV3-25, RP3-435K13.1, ALG3P1, OR5B21, RP11-108N13.1, RP3-445O10.1, CTD-2319I12.3, BUD31P2, IGKV2-26, CTB-78O21.1, SALL4P7, ZNF852, PRAMEF2, POM121L12, MAS1LP2, PGBD4P4, OR4A48P, SIX6, RP11-432N13.2, DEFB125, DBIP1, RP1-232L24.1,
RP11-241M13.2, SGO1P2, DUSP29, RP11-641C17.3, NECAP1P1, PSMD7P1, RP11-638L3.2, OCM, AC007041.2, RP11-163O19.3, COX6CP1, IFNA22P, RP11-511B7.1, OR52X1P, RP11-1021O19.2, NDUFS6P1, GUSBP10, AL121657.4, RP11-688H10.1, PLA2G3, RP11-313I2.13, MORF4L1P5, RP11-175P19.2, MED28P4, HOXA3,
OR8G7P, RP11-646J21.7, OR1N1, RPS3AP30, RPL21P103, C6orf118, AC245015.1, A4GNT, KLF1, FAM86MP, MTCO3P42, RP11-768G7.1, RPL32P33, SETP22, API5P2, RP11-57B24.2, MIOX, RP4-791K14.2, KRTAP1-1, RP11-212J19.1, RP1-76C18.1, IGKV2D-26, SAMM50P1, RPS26P5, RPL29P22,
GUSBP6, RP11-497J7.2, ATG4AP1, IGKV3D-25, OR7E26P, ADAM7, KYNUP3, PGAM1P13, HNRNPA3P3, NELL1, ZNF705A, TIMD4, LINC02914, OOSP1P1, LCMT1, OR8H1, AC104306.4, SNRPGP14, SPATA31D3, KRT25, KRT18P46, PBOV1, SEPHS1P4, VPS35L, ERN1,
RP11-19H6.1, LRRC71, AC013474.4, AC007386.3, MRPS5P4, RPL22P18, RP11-665C16.1, TEDDM1, PSMA6P4, MYCLP1, AKAIN1, RP11-310A13.2, RP11-386B13.1, REXO1L5P, FAM86B1, RP11-404F10.6, DNAJA4, FAM201B, AC017079.3, UBBP2, TRBV6-6, RP11-8P13.1, PRAMEF1, CTC-448F2.6, MC2R,
SPACA5B, RP11-215D10.1, IPO8P1, RP11-1148O4.1, PPP1R3A, NDUFAF4P3, AC090453.1, SIGLEC21P, AC133644.3, RP4-654C18.1, CFAP100, RP11-42O15.2, PRTG, PRAMEF14, RP11-641C17.1, GS1-259H13.7, KCNJ5-AS1, UBA7, TRAV21, LCE1C, AC007875.2, ELOCP19, CYP4F35P, TRIM42, PDE4DIPP1,
LINC03042, ADAM20P2, TBC1D10A, OR4A47, RP11-157D18.2, REC114, CTD-2262B20.1, UGT2B25P, THAP12P6, CELA3A, OR2V1, B4GALT7, TUSC2, RP11-274B18.3, MARK3P1, DRG1, RP1-249H1.3, TEKT3, THNSL1, RP11-459D22.1, OR52M2P, RP11-122C5.2, CFAP20DC, IGLL1, TINAG,
CTXN2, CHRNA2, RP11-313I2.5, KRT8P40, ZNF622, ZNF165, TRIM77, RP11-145E5.5, NDUFB4P6, OR4C4P, SPANXN2, RP11-793H13.12, SLC25A52, RPL34P26, BMP15, NUBPL, KCNH7, RP11-432M8.8, SLC25A1P4, KCNA3, OR8S1, DCTN2, CHMP1B, RP11-514O12.4, DAND5,
RP11-613M10.9, RP11-603B24.6, BEND7, AC004066.2, CTD-2647E9.1, RPL30P4, IGLL3P, GRID2IP, SAP18, RP11-522B15.6, OR4A9P, TRGV1, TIMM44, AC109631.1, RPL37P6, AC005300.5, RP11-261B23.2, RP11-511H9.3, OLAH, BRI3BPP1, GPR65, RP11-241F15.5, RP11-420K14.6, OR51H1, SLC14A2,
NIFK, STK32A, PSAT1P2, SPACA5, POU1F1, LETM1, STX1B, RP11-1396O13.13, CNBD2, ASB1, OR4F17, RP4-581F12.1, EIF5AP2, RP11-133K1.1, TSPYL3, AP3M1, EIF4BP9, KYNUP1, RP1-217P22.2, TPI1P1, ZG16, SLC19A4P, CDX4, OR4N1P, AC118758.1,
RP6-127F18.2, ICOS, TMEM150B, EPHX3, TMIGD2, ST8SIA5, FHAD1, RP11-1223D19.1, KANSL1L, AC098826.4, GS1-124K5.2, GTF2H2C, RP11-493L12.6, RP11-262H14.5, CDK8, OSTCP5, RP11-54C4.2, TPT1P2, LAMB4, SH2D3A, PGF, GAS2L2, IGHVII-20-3, PTPRO, GABRA5

Transcription factor: RAX (retina and anterior neural fold homeobox)
